PEX13 (Saccharomyces cerevisiae): relations recorded in curated interaction databases

PEX13 interacts with AMD1 (IntAct/BioGRID) [PMID 11743162, 19841731]; CCR4 (BioGRID) [PMID 29158339]; CDC6 (IntAct) [PMID 19841731]; HAP2 (IntAct/BioGRID) [PMID 19841731]; MTH1 (IntAct/BioGRID) [PMID 19841731]; NDC80 (IntAct/BioGRID) [PMID 19841731]; PEX1 (IntAct/BioGRID) [PMID 16911527, 26842748]; PEX10 (IntAct/BioGRID) [PMID 12667447, 12876220, 20655618, 22500805]; PEX12 (IntAct/BioGRID) [PMID 11370741, 12667447, 12876220, 20655618, 22500805]; PEX14 (IntAct/BioGRID) [PMID 9094717, 9312008, 10087260, 11071920, 11101511, 12453410 and 14 more]; PEX19 (IntAct/BioGRID) [PMID 12876220, 15133130, 15798189, 18467557, 19451657]; PEX2 (IntAct/BioGRID) [PMID 12667447, 19687296, 22500805]; PEX3 (IntAct/BioGRID) [PMID 12876220]; PEX5 (IntAct/BioGRID) [PMID 8858166, 8858167, 10087260, 11071920, 11101511, 12453410 and 7 more]; PEX6 (IntAct/BioGRID) [PMID 16911527, 26842748]; PEX7 (BioGRID) [PMID 9425153, 10087260, 12167700]; SAP1 (IntAct/BioGRID) [PMID 19841731]; SRC1 (IntAct) [PMID 19841731]; SSA1 (BioGRID) [PMID 22940862]; SSA2 (IntAct) [PMID 16429126].
PEX13 is in a complex with PEX14 (IntAct) [PMID 14681455, 20079383].